# PMC2262896 F6

Organism: Homo sapiens
Source: Enrichr library PFOCR Pathways 2023
Set type: genes read from a pathway figure of a published paper
Resource: https://pfocr.wikipathways.org/

Genes (10):
- IFIT1BL1
- STAT2 (signal transducer and activator of transcription 2)
- JAK1 (Janus kinase 1)
- IFITM1 (interferon induced transmembrane protein 1)
- IFIT1BL2
- PSMB8 (proteasome 20S subunit beta 8)
- STAT1 (signal transducer and activator of transcription 1)
- IRF9 (interferon regulatory factor 9)
- IFIT1 (interferon induced protein with tetratricopeptide repeats 1)
- IRF1 (interferon regulatory factor 1)

Study: PMC2262896
